toxic shock syndrome
Rattus norvegicus, Rat Genome Database disease ontology annotations

A commensal bacterial infectious disease that results in infection, has material basis in Streptococcus pyogenes or has material basis in Staphylococcus aureus, which produce toxins that are absorbed systemically and produce the systemic manifestations. The infection has symptom fever, has symptom rash, has symptom hypotension, has symptom multiorgan failure, has symptom desquamation, has symptom vomiting, has symptom diarrhea, has symptom headache, and has symptom nonfocal neurologic abnormalities.

Identifier: DOID:14115
Synonyms: toxic shock; toxic shock syndromes; TSS
Parent terms: is a commensal bacterial infectious disease; is a Sepsis
Evidence codes: IDA direct assay; IEP expression pattern; IMP mutant phenotype; ISO sequence orthology

Genes annotated directly (62):
- A2m (alpha-2-macroglobulin): treatment, IDA PMID:2424486
- Ace (angiotensin I converting enzyme): severity, ISO PMID:28336767
- Adk (adenosine kinase): ISO PMID:8207212
- Adm (adrenomedullin): IDA PMID:17318497; IMP PMID:17766482
- Adrb2 (adrenoceptor beta 2): disease progression, ISO PMID:19850944 | treatment, ISO PMID:16076286
- Ager (advanced glycosylation end product-specific receptor): ISO PMID:21270403
- Aqp1 (aquaporin 1): ISO from CTD PMID:24028651
- C5ar1 (complement C5a receptor 1): ISO from CTD PMID:18063050
- Cckbr (cholecystokinin B receptor): IEP PMID:15948246
- Ccl2 (C-C motif chemokine ligand 2): disease progression, ISO PMID:28834779
- Cd274 (CD274 molecule): ISO PMID:29702526 | severity, ISO PMID:26063974
- Elane (elastase, neutrophil expressed): treatment, IMP PMID:18323746
- Eno2 (enolase 2): IEP PMID:17083782
- F2 (coagulation factor II, thrombin): severity, ISO PMID:2788582
- Fancc (FA complementation group C): ISO PMID:17404312
- Gc (vitamin D binding protein): ISO from CTD PMID:17852808
- Grk2 (G protein-coupled receptor kinase 2): ISO PMID:24465168
- Hmox1 (heme oxygenase 1): IDA PMID:18208666
- Hspa1a (heat shock protein family A (Hsp70) member 1A): susceptibility, ISO PMID:12771604
- Hspa1b (heat shock protein family A (Hsp70) member 1B): susceptibility, ISO PMID:12771604
- Ido1 (indoleamine 2,3-dioxygenase 1): severity, ISO PMID:21765346
- Ifng (interferon gamma): ISO PMID:25403265
- Il10 (interleukin 10): ISO PMID:12117955; ISO PMID:25403265; ISO PMID:7593621 | onset, ISO PMID:12117955 | severity, ISO PMID:28659355
- Il19 (interleukin 19): ISO PMID:18246602
- Il1b (interleukin 1 beta): severity, ISO PMID:28659355
- Il1rn (interleukin 1 receptor antagonist): susceptibility, ISO PMID:23014359 | treatment, ISO PMID:15516267
- Il20ra (interleukin 20 receptor subunit alpha): ISO PMID:18246602
- Il20rb (interleukin 20 receptor subunit beta): ISO PMID:18246602
- Il27 (interleukin 27): ISO PMID:20435892
- Mbl2 (mannose binding lectin 2): ISO PMID:17202308 | susceptibility, ISO PMID:17202308
- Mc2r (melanocortin 2 receptor): IEP PMID:2822467
- Mif (macrophage migration inhibitory factor): IDA PMID:17565848; IMP PMID:17381395
- Mir155 (microRNA 155): ISO PMID:29979224
- Mir21 (microRNA 21): ameliorates, ISO PMID:31189875 | exacerbates, ISO PMID:28437377
- Mir494 (microRNA 494): severity, ISO PMID:30783439
- mt-Nd1 (NADH dehydrogenase 1, mitochondrial): susceptibility, ISO PMID:19487983
- Nfkbia (NFKB inhibitor alpha): treatment, IEP PMID:11961112
- Nos2 (nitric oxide synthase 2): IDA PMID:16601845; ISO from CTD PMID:8745224
- Nppc (natriuretic peptide C): ISO PMID:8117275
- Ogg1 (8-oxoguanine DNA glycosylase): ISO PMID:15677345
- Parp1 (poly (ADP-ribose) polymerase 1): ISO PMID:12445868
- Pdcd1 (programmed cell death 1): ISO PMID:29702526 | severity, ISO PMID:26063974
- Pik3cd (phosphatidylinositol-4,5-bisphosphate 3-kinase, catalytic subunit delta): severity, ISO PMID:28659355
- Plaur (plasminogen activator, urokinase receptor): ISO PMID:20693875
- Proc (protein C, inactivator of coagulation factors Va and VIIIa): ISO PMID:19320827 | treatment, ISO PMID:21850534
- Ptx3 (pentraxin 3): ISO PMID:30687307
- Ren (renin): exacerbates, ISO PMID:31723628
- RT1-Da (RT1 class II, locus Da): ISO PMID:17568330; ISO from CTD PMID:28771573 | disease progression, ISO PMID:15644645
- RT1-Db1 (RT1 class II, locus Db1): ISO PMID:15644645
- Sell (selectin L): IEP PMID:19375498
- Serpinc1 (serpin family C member 1): treatment, ISO PMID:16732381
- Serpine1 (serpin family E member 1): susceptibility, ISO PMID:20429897
- Serpinf1 (serpin family F member 1): severity, ISO PMID:6158114
- Serping1 (serpin family G member 1): treatment, ISO PMID:8172580
- Sftpb (surfactant protein B): ISO PMID:15190959
- Socs1 (suppressor of cytokine signaling 1): severity, ISO PMID:19469017
- Tbxa2r (thromboxane A2 receptor): treatment, IMP PMID:7816742
- Tfpi (tissue factor pathway inhibitor): treatment, ISO PMID:11776329
- Thpol1 (thrombopoietin like 1): ISO PMID:20467749
- Tnf (tumor necrosis factor): IEP PMID:12622907; ISO from CTD PMID:20054000 | treatment, IEP PMID:2213560
- Trem1 (triggering receptor expressed on myeloid cells 1): ISO PMID:24465168
- Zc3h12a (zinc finger CCCH type containing 12A): ISO PMID:23422584
